Organism: Gallus gallus
Source: Gene Ontology annotations
Aspect: biological process
Evidence codes: IBA biological aspect of ancestor; IEA electronic annotation

Genes annotated directly (5):
- SLC6A17 (solute carrier family 6 member 17): involved in, IBA
- SLC7A10 (solute carrier family 7 member 10): involved in, IEA
- SLC6A20 (solute carrier family 6 member 20): involved in, IEA
- SLC38A2 (solute carrier family 38 member 2): involved in, IEA
- SLC32A1 (solute carrier family 32 member 1): involved in, IBA

Further genes annotated to more specific terms (4):
SLC25A38, SLC6A14, LOC100859837, SLC6A9

GO term: glycine transport
The directed movement of glycine, aminoethanoic acid, into, out of or within a cell, or between cells, by means of some agent such as a transporter or pore.
Identifier: GO:0015816
Parent terms: is a neutral amino acid transport; is a carboxylic acid transport; is a nitrogen compound transport
Child terms with annotated genes: glycine import across plasma membrane (4); glycine import into mitochondrion (1)
